Channa striata: curated Gene Ontology annotations
Source: UniProt-GOA
Evidence codes: ISS sequence or structural similarity

response to estrogen (biological process, GO:0043627)
- A0A077GZN0 (Histidine kinase/HSP90-like ATPase domain-containing protein): involved in, ISS (occurs in liver)

cytoplasm (cellular component, GO:0005737)
- A0A077GZN0: located in, ISS (part of liver)

nucleus (cellular component, GO:0005634)
- A0A077GZN0: located in, ISS (part of liver)
